branched-chain alpha-keto acid decarboxylation to branched-chain acyl-CoA
Gallus gallus, Gene Ontology annotations

The chemical reactions and pathways resulting in the formation of a branched-chain acyl-CoA by the oxidative decarboxylation of a branched-chain alpha-keto acid derived from L-leucine, L-isoleucine or L-valine. This pathway comprises a series of three reactions carried out by a multisubunit complex called the 'branched-chain alpha-keto acid dehydrogenase complex', even though branched-chain alpha-keto acid dehydrogenase activity describes only one of those reactions. The combination of the three reactions can be summarized as: 3-methyl-2-oxobutanoate + coenzyme A + NAD+ -> branched-chain acyl-CoA + CO2 + NADH. Specific substrates include 3-methyl-2-oxobutanoate (a transamination product of L-valine), (S)-3-methyl-2-oxopentanoate (a transamination product of L-isoleucine) and 4-methyl-2-oxopentanoate (a transamination product of L-leucine), which generate the products 2-methylpropanoyl-CoA, 2-methylbutanoyl-CoA and 3-methylbutanoyl-CoA, respectively.

Identifier: GO:0120552
Synonyms: branched-chain 2-oxo acid dehydrogenase system; branched-chain alpha-keto acid dehydrogenase system
Parent terms: is a carboxylic acid metabolic process; is a fatty-acyl-CoA metabolic process; part of branched-chain amino acid catabolic process
Aspect: biological process
Evidence codes: IEA electronic annotation

Genes annotated directly: involved in, IEA (4):
- BCKDHA (branched chain keto acid dehydrogenase E1, alpha polypeptide)
- DBT (dihydrolipoamide branched chain transacylase E2)
- DLD (dihydrolipoamide dehydrogenase)
- BCKDHB (branched chain keto acid dehydrogenase E1 subunit beta)
